decreased pancreatic delta cell number
Mus musculus (genes given as human orthologs), Harmonizome dataset MPO Gene-Phenotype Associations

reduced number of the cells found in the pancreas that secrete somatostatin (Mammalian Phenotype Ontology, MP_0009181)

Link: http://www.informatics.jax.org/searches/Phat.cgi?id=MP:0009181
Set type: phenotype
Association: gene-phenotype associations from phenotyping studies of knockout mice
Measurement: association by various assays depending on phenotype

Genes (7):
- SOX9 (SRY-box transcription factor 9)
- GLIS3 (GLIS family zinc finger 3)
- ONECUT1 (one cut homeobox 1)
- PAX4 (paired box 4)
- MNX1 (motor neuron and pancreas homeobox 1)
- NEUROD1 (neuronal differentiation 1)
- INSM1 (INSM transcriptional repressor 1)
